BMX (BMX non-receptor tyrosine kinase)
Homo sapiens, KEA3, PhosphoNetworks.rawKSI library

Content: substrates found on protein microarrays (PhosphoNetworks)

Substrates (362):
TRIP6, IRF6, TBC1D2, AXL, EIF4H, PMS2P5, TRIP10, CSDE1, ATF6, CHAF1B, EXOSC7, TTF2, CSRP2, SFMBT1, BCL3, BFAR, MRPL46, CTTN, AKR1A1, TXN, G3BP1, UBE2V2, MATR3, ZCCHC9, SMARCAL1,
UBE2B, CRIP1, ZNF24, RBPMS2, EIF4B, NIPBL, RFX6, TBX20, PQBP1, ZNF84, PSMA1, GTF3C1, SMARCA4, FAM110D, HSFY1, LIG1, PNMA2, MRPL10, PLG, GPATCH3, ZNF703, ZNF81, BOD1L1, ATXN3, DUSP26,
ZNF174, ZCCHC4, PRDM10, NCAPG, POLR3K, WDR45B, LINC00471, MAGEB6, NCBP2, ZBTB16, CCDC25, NR1D1, SMPX, ZNF296, MBNL3, SNF8, SRXN1, PPP1R13L, MEOX1, TERF2, IRF3, CPEB1, ZNF106, NPM1, SLC4A1AP,
PAGE4, NMRAL1, PHF20L1, TOX2, SNAI2, MACROH2A2, FOXI1, CC2D1A, SNRPE, CITED4, SRF, RUVBL2, NELFA, FOXN3, OTUD7B, ABI2, DDX50, ZHX1, BOLA1, TFPT, FOXN2, R3HDM2, CCDC146, MAGEA12, EIF4A2,
YWHAH, TPI1, PRIM2, PPP1R8, HPCAL1, EIF4A3, ZNF428, RNASEH2C, ZFP36, CDK2AP1, TRIM29, SRSF1, POLK, PTCD1, ZNF414, ZNF695, RXRA, RCHY1, TFAP2C, CAT, TMEM256, IER3IP1, PDLIM5, NSD3, DPPA2,
ATF5, ZHX3, HHAT, AFF4, XRCC4, ZNF610, CRIP2, SMYD2, THAP7, PRDX1, HCLS1, ZNF493, ASF1A, ZNF502, ASPSCR1, NAP1L1, VDR, SSBP4, RBM46, NFATC4, SCML4, PRKCB, ENO1, AGFG2, TCEAL6,
MDM4, CSDC2, HDAC3, MRPL55, ZNF784, H2AZ2, WWP1, BLOC1S1, ZNF746, ARAP1, METTL26, CKM, ASAP2, SND1, XRCC1, GCLC, ZCCHC8, CSRP1, POLR1D, STIP1, ZNF426, VCY, SNRNP70, AK1, PRDM5,
ACAP2, NKX2-3, SNRPA, TLX3, TRIM24, METTL3, DDX39A, CRK, RBFOX2, ZNF25, MIEF1, PAXBP1, ZNF646, PRMT6, TBPL1, TERF2IP, TFAP2A, FHL1, ZNF207, ZYX, SOCS4, FBP1, PSPC1, RBM42, SRRM3,
SNAI1, ANXA2, ZCCHC14, PPIE, MID2, ZCCHC3, RPA3, POLR2F, TRNAU1AP, RFX1, CHGB, HLCS, UBE2A, KLF5, RING1, SUMO4, FIP1L1, MAP3K8, RPA1, RAD51, HEMK2, ZC3H7A, TSC22D4, FUBP1, ARID3B,
GPD1L, ASCC3, HNF1B, NCOA4, EVX2, PSMA6, RCOR2, GSPT1, H1-1, RNF114, IER3, MRPL34, PHAX, AFG3L2, CCDC97, FABP3, ZKSCAN7, RAD18, ETS1, CARHSP1, PARK7, CSRP3, PCBD1, PPIH, PRKY,
KHDC4, ZSCAN20, HSF2BP, PCBP3, PRKAR1A, MEIS3, ERCC6L, TCEA2, ETV7, HNRNPK, AIM2, ERCC8, GPBP1, ASAP3, TAF1, NUP35, TRAT1, ZNF280D, SSX2, ELOA, PHF1, CBL, ZNF596, AMOT, PUF60,
AK2, ETF1, ASTE1, JUNB, STARD3, SNUPN, NUDCD3, RPA2, ASCC1, LRRFIP1, CREB3, TIA1, DNMT3A, GPBP1L1, TRIM28, SP2, RGCC, MXD3, EPHA4, VHL, CENPT, ZNF559, ETV4, NAP1L2, SAFB2,
RBM38, KCNIP2, NUDT1, PSMC3, VCF1, POP7, RNF11, C19orf25, MEX3C, SARS1, BRD9, PKNOX2, ZCCHC10, UROS, EXOSC3, KIZ, IL17B, FMR1, MITF, ZMYM3, UBE2C, MLX, SAP30BP, CRABP2, PIR,
ZNF691, THAP5, MAPK12, SRA1, SSBP3, HNRNPH2, RPS26, TREX1, ZSCAN18, GFER, SUPT4H1, VAMP3, MTA1, SSX3, KHDRBS2, UTP6, THOC3, CDCA3, YEATS4, TNIK, SPIC, LZTFL1, KBTBD7, JAZF1, IGHM,
ZNF101, HAPLN1, SPAG7, LAS1L, SARNP, MCM7, KHNYN, SUFU, H1-8, ABRACL, DHX29, ZFAND3
